Set: Mast Cell (id:394)
Species: Homo sapiens
Database: Enrichr library HuBMAP ASCT plus B augmented w RNAseq Coexpression
Set type: marker genes of a cell type
Resource: https://hubmapconsortium.github.io/ccf-asct-reporter/

Genes (106):
HCLS1, SIGLEC7, MYO1F, ITGAM, FCGR3A, VSIG4, LYZ, RNASE6, GIMAP5, IL33R, MS4A7, CLEC12A, IGKC, CD300A, FCER1G, GIMAP1, FCER1A, DOK2, KIT, CD4, GIMAP4, BIN2, HBB, NCF4, MNDA,
LAIR1, P2RY13, SPI1, LILRB2, LAPTM5, PARVG, TYROBP, MS4A2, FCGR2B, CLEC10A, RGS18, TPSB2, CST7, P2RX1, C11orf21, AIF1, SIGLEC9, MS4A4A, CYBB, ADGRG3, CD300LF, LCP2, SELP, CD53, PECAM1,
FGL2, JAML, MS4A6A, CSF2RB, CPA3, FCGR3B, LMO4, GAPT, TPSAB1, IL5RA, BTK, CTSS, GATA2, CTSG, RNASE2, GIMAP6, S100A8, PTPRC, GIMAP8, TNFSF10, CD244, CLEC9A, KCNE3, APOBR, GMFG,
C3AR1, IL18RAP, HCK, FGR, CD36, MS4A3, TLR8, HPGDS, FCGR2A, LST1, CD93, MPEG1, AOAH, PLIN2, HK3, LGALS9, IRAK3, CEACAM4, PLEK, HDC, C1orf162, STAB1, CLC, CSF3R, SLA,
GIMAP7, SIGLEC17P, IGHA1, CCR2, LTF, P2RY14
